Organism: Homo sapiens
Source: miEAA, miRTarBase mature

microRNAs (23):
- hsa-let-7e-5p
- hsa-miR-149-5p
- hsa-miR-21-3p
- hsa-miR-21-5p
- hsa-miR-25-3p
- hsa-miR-26b-5p
- hsa-miR-32-5p
- hsa-miR-329-3p
- hsa-miR-34a-5p
- hsa-miR-362-3p
- hsa-miR-363-3p
- hsa-miR-367-3p
- hsa-miR-3941
- hsa-miR-4325
- hsa-miR-485-3p
- hsa-miR-5195-5p
- hsa-miR-539-3p
- hsa-miR-603
- hsa-miR-7703
- hsa-miR-7849-3p
- hsa-miR-8485
- hsa-miR-92a-3p
- hsa-miR-92b-3p

microRNA set: FASLG
